Relations of Homo sapiens CAV1 in MSigDB transcription factor motif sets, through Pathway Commons

CAV1 has its expression controlled by ITGAL; RUNX1; TEAD1.